Gene list: Apoptosis WP1351
Species: Danio rerio
Database: FishEnrichr library WikiPathways 2018
Set type: genes taking part in a curated pathway

Genes (68):
- apaf1 (apoptotic peptidase activating factor 1)
- bada (BCL2 associated agonist of cell death a)
- bcl2a (BCL2 apoptosis regulator a)
- bcl2l1 (BCL2 like 1)
- birc2 (baculoviral IAP repeat containing 2)
- bnip3la (BCL2 interacting protein 3 like a)
- boka (BCL2 family apoptosis regulator BOK a)
- casp2 (caspase 2, apoptosis-related cysteine peptidase)
- casp23 (caspase 23, apoptosis-related cysteine peptidase)
- casp3b (caspase 3, apoptosis-related cysteine peptidase b)
- casp6a (caspase 6, apoptosis-related cysteine peptidase a)
- casp7 (caspase 7, apoptosis-related cysteine peptidase)
- casp8l1 (caspase 8, apoptosis-related cysteine peptidase, like 1)
- casp9 (caspase 9, apoptosis-related cysteine peptidase)
- cdkn2 (cyclin dependent kinase inhibitor 2)
- cflara (CASP8 and FADD like apoptosis regulator a)
- chuk (component of inhibitor of nuclear factor kappa B kinase complex)
- cradd (CARD and death domain containing adaptor protein)
- dffa (DNA fragmentation factor subunit alpha)
- dffb (DNA fragmentation factor subunit beta)
- diabloa (diablo, IAP-binding mitochondrial protein a)
- fadd (Fas associated via death domain)
- fas (Fas cell surface death receptor)
- faslg (Fas ligand (TNF superfamily, member 6))
- gzm3.2 (granzyme 3, tandem duplicate 2)
- hells (helicase, lymphoid specific)
- igf1 (insulin like growth factor 1)
- igf1ra (insulin like growth factor 1a receptor)
- igf2a (insulin like growth factor 2a)
- ikbkb (inhibitor of nuclear factor kappa B kinase subunit beta)
- ikbkg (inhibitor of nuclear factor kappa B kinase regulatory subunit gamma)
- irf1b (interferon regulatory factor 1b)
- irf2a (interferon regulatory factor 2a)
- irf3 (interferon regulatory factor 3)
- irf4b (interferon regulatory factor 4b)
- irf5 (interferon regulatory factor 5)
- irf6 (interferon regulatory factor 6)
- irf7 (interferon regulatory factor 7)
- jun (Jun proto-oncogene, AP-1 transcription factor subunit)
- map2k4a (mitogen-activated protein kinase kinase 4a)
- map3k1 (mitogen-activated protein kinase kinase kinase 1, E3 ubiquitin protein ligase)
- mapk10 (mitogen-activated protein kinase 10)
- mcl1a (MCL1 apoptosis regulator, BCL2 family member a)
- mdm2 (MDM2 proto-oncogene)
- myca (MYC proto-oncogene, bHLH transcription factor a)
- nfkb1 (nuclear factor of kappa light polypeptide gene enhancer in B-cells 1)
- nfkbiab (nuclear factor of kappa light polypeptide gene enhancer in B-cells inhibitor, alpha b)
- nfkbib (nuclear factor of kappa light polypeptide gene enhancer in B-cells inhibitor, beta)
- nfkbie (nuclear factor of kappa light polypeptide gene enhancer in B-cells inhibitor, epsilon)
- pik3r1 (phosphoinositide-3-kinase, regulatory subunit 1 (alpha))
- prf1.2 (perforin 1.2)
- rela (RELA proto-oncogene, NF-kB subunit a)
- ripk1l (receptor (TNFRSF)-interacting serine-threonine kinase 1, like)
- scaf11 (SR-related CTD-associated factor 11)
- tnfb (tumor necrosis factor b (TNF superfamily, member 2))
- tnfrsf1a (tumor necrosis factor receptor superfamily, member 1a)
- tnfrsf1b (tumor necrosis factor receptor superfamily, member 1B)
- tnfrsf21 (tumor necrosis factor receptor superfamily, member 21)
- tnfrsfa (tumor necrosis factor receptor superfamily, member a)
- tnfsf10 (TNF superfamily member 10)
- tp53 (tumor protein p53)
- tp63 (tumor protein p63)
- tp73 (tumor protein p73)
- tradd (tnfrsf1a-associated via death domain)
- traf1 (TNF receptor-associated factor 1)
- traf3 (TNF receptor-associated factor 3)
- txndc15 (thioredoxin domain containing 15)
- xiap (X-linked inhibitor of apoptosis)
